Gene list: desmosome assembly
Species: Homo sapiens
Database: Harmonizome dataset GO Biological Process Annotations 2025
Description: A cellular process that results in the aggregation, arrangement and bonding together of a set of components to form a desmosome. A desmosome is a patch-like intercellular junction found in vertebrate tissues, consisting of parallel zones of two cell membranes, separated by an space of 25-35 nm, and having dense fibrillar plaques in the subjacent cytoplasm. (Gene Ontology, GO_0002159)
Link: http://amigo.geneontology.org/amigo/term/GO:0002159
Set type: biological process
Association: gene-biological process associations from curated gene annotations
Measurement: association by literature curation

Genes (7):
- PKP2 (plakophilin 2)
- FZR1 (fizzy and cell division cycle 20 related 1)
- PKP3 (plakophilin 3)
- DSG3 (desmoglein 3)
- PRKCA (protein kinase C alpha)
- PKP1 (plakophilin 1)
- JUP (junction plakoglobin)
